MP_DECREASED_THRESHOLD_FOR_AUDITORY_BRAINSTEM_RESPONSE
Mus musculus, MSigDB 2026.2.Mm, Mammalian Phenotype Ontology

reduction in the value at which one or more sound frequencies or broadband clicks first elicits a recordable response generated by electrical activity of neurons in the ascending auditory system

Exact source: MP:0011968

Members (6):
Atp2b2 Gjb6 Ocm Pknox2 Sobp Trpa1
